# vulB1

Organism: Caenorhabditis elegans
Source: WormBase anatomy annotations

adult vulval toroid cell, B1, formed by fusion of precursors of lineage names P5.papa and P7.ppap.

Genes expressed here (65):
- alx-1 (Apoptosis-linked gene 2-interacting protein X 1): WBPaper00026869
- baz-2 (Bromodomain adjacent to zinc finger domain protein 2): WBPaper00003499; WBPaper00003997
- best-13 (Bestrophin homolog 13): WBPaper00046933
- cdf-1 (Cation diffusion facilitator family protein 1;Zinc transporter 1): WBPaper00005255
- cdh-3 (Cadherin-3): WBPaper00002636 | enriched, WBPaper00065841
- ceh-2 (Homeobox protein ceh-2): WBPaper00013312; WBPaper00046933
- cht-3 (Chitinase-like protein C25A8.4): WBPaper00005281
- csk-1 (Serine-threonine/tyrosine-protein kinase catalytic domain-containing protein;Tyrosine-protein kinase csk-1): WBPaper00005681
- dab-1 (PID domain-containing protein): WBPaper00006219
- daf-12 (Nuclear hormone receptor HR3;Nuclear hormone receptor family member daf-12): WBPaper00004181
- daf-3 (Smad protein daf-3): uncertain, WBPaper00002915
- dhs-31 (C-factor): WBPaper00013312; WBPaper00032452
- dpy-31 (Zinc metalloproteinase dpy-31): WBPaper00024637 | enriched, WBPaper00065841
- dre-1 (F-box domain-containing protein;F-box protein dre-1): WBPaper00029151
- egl-18 (Putative transcription factor egl-18): WBPaper00005609; WBPaper00006429
- egl-26 (Egg-laying defective protein 26): WBPaper00005103; WBPaper00025135; WBPaper00032452; 1 more
- eor-1 (C2H2-type domain-containing protein;Zinc finger protein): WBPaper00005344
- eor-2 (EOR-2): WBPaper00005344
- evl-20 (ADP-ribosylation factor-like protein 2): WBPaper00005256
- F44B9.5 (Lipid droplet-regulating VLDL assembly factor AUP1 homolog): WBPaper00005281
- gpb-1 (Guanine nucleotide-binding protein subunit beta-1;WD_REPEATS_REGION domain-containing protein): WBPaper00002525
- gsa-1 (Guanine nucleotide-binding protein G(s) subunit alpha): uncertain, WBPaper00002864
- hda-1 (Histone deacetylase 1): WBPaper00043890
- ins-4 (putative insulin-like peptide beta-type 1): WBPaper00004623
- ins-7 (Insulin-like peptide 7;putative insulin-like peptide beta-type 4): WBPaper00004623
- itr-1 (Inositol 1,4,5-trisphosphate receptor itr-1): WBPaper00003693
- let-413 (PDZ domain-containing protein;Protein Scribble homolog let-413): WBPaper00004214
- let-60 (Ras protein let-60): WBPaper00003049
- lin-11 (Protein lin-11): WBPaper00004906; WBPaper00005954; WBPaper00032452
- lin-25 (Protein lin-25): WBPaper00003330
- lin-29 (C2H2-type domain-containing protein;Zinc finger transcription factor lin-29): uncertain, WBPaper00002521
- lin-36 (Protein lin-36): WBPaper00003632
- lpr-3 (Lipocalin domain-containing protein): WBPaper00060377 | enriched, WBPaper00065841
- mab-20 (Semaphorin-2A): WBPaper00003939
- mig-2 (Ras-related C3 botulinum toxin substrate 1;Signal recognition particle protein): WBPaper00002878
- mrp-1 (ABC-type glutathione-S-conjugate transporter): WBPaper00002619; WBPaper00026626
- nas-37 (Zinc metalloproteinase nas-37): WBPaper00024579
- nck-1 (NCK (Non-Catalytic region of tyrosine Kinase) adaptor protein family): WBPaper00038275
- nhr-67 (Nuclear hormone receptor family member nhr-67): WBPaper00029327
- nid-1 (Nidogen): WBPaper00004414
- noah-1 (uncharacterized protein): WBPaper00060377
- par-3 (PDZ domain-containing protein;Partitioning defective protein 3): WBPaper00024262
- plx-1 (Sema domain-containing protein): WBPaper00005257; WBPaper00025151; WBPaper00025240
- pop-1 (Protein pop-1): WBPaper00002998
- pry-1 (Axin-like protein pry-1): uncertain, WBPaper00005278
- rabi-1 (GDP/GTP exchange factor Sec2 N-terminal domain-containing protein): WBPaper00005281
- rcan-1 (Calcipressin-like protein): WBPaper00005829
- rfl-1 (NEDD8-activating enzyme E1 catalytic subunit): WBPaper00033469
- sax-7 (Fibronectin type-III domain-containing protein;Neuroglian)
- sca-1 (Calcium-transporting ATPase): WBPaper00004551
- sel-2 (Putative neurobeachin homolog): WBPaper00028987 | uncertain, WBPaper00005281
- sel-8 (Protein lag-3): uncertain, WBPaper00004207
- sma-1 (Spectrin beta chain): WBPaper00065564 | enriched, WBPaper00065841
- smp-1 (Sema domain-containing protein;Semaphorin-1A): WBPaper00025240
- spc-1 (Spectrin alpha chain): WBPaper00065564
- sqv-1 (UDP-glucuronate decarboxylase): WBPaper00005540
- sqv-7 (UDP-sugar transporter sqv-7): WBPaper00005540
- src-1 (Tyrosine protein-kinase src-1): WBPaper00005681
- sur-2 (Mediator of RNA polymerase II transcription subunit 23): WBPaper00002286
- sym-1 (Leucine-rich repeat-containing protein let-4): WBPaper00060366
- ubq-2 (Ubiquitin): uncertain, WBPaper00002284
- unc-70 (Spectrin beta chain): WBPaper00065564
- unc-73 (CRAL-TRIO domain-containing protein;DH domain-containing protein;Rho guanine nucleotide exchange factor 26;Triple functional domain protein): WBPaper00003027
- vab-10 (Calponin-homology (CH) domain-containing protein;GAR domain-containing protein;Microtubule-actin cross-linking factor 1;Nesprin-1;Spectrin beta chain): WBPaper00065564
- vang-1 (Vang-like protein): WBPaper00032129

Genes expressed here: WBPaper00028754 (4):
- grl-4 (Ground-like domain-containing protein)
- grd-5 (Ground-like domain-containing protein)
- grl-10 (Ground-like domain-containing protein)
- grl-15 (Ground-like domain-containing protein)

Genes expressed here: enriched, WBPaper00065841 (393):
gei-14, pgp-5, gldi-1, dhs-16, Y38H6A.5, abce-1, pqn-35, lpr-1, hpo-36, vab-23, Y48G8AL.12, ipla-5, eri-7, nhr-25, aagr-4, F36H1.11, C30G12.4, hil-7, spd-5, ram-5, F58E6.13, Y71G12B.25, fbxc-40, fbxc-6, Y48G1BM.6,
utp-20, col-97, col-113, Y54F10AM.6, F53F4.11, lpd-6, H10E21.4, set-10, W09G12.10, T09B4.8, let-4, rpl-7A, btbz-2, C07E3.10, ZK154.1, cutl-21, dbd-7, lin-12, lpr-5, eat-20, exc-6, Y46G5A.7, dkc-1, F19G12.10, moc-5,
K02E10.6, prmt-1, ngp-1, lars-1, best-15, ptr-16, cki-1, rpl-17, dao-5, col-33, gfm-1, F43C1.5, tsp-17, lon-8, col-109, abu-12, F14F7.7, dohh-1, pno-1, T12G3.4, ptr-18, gpa-17, F07E5.5, che-14, mltn-13,
C34C12.6, lgc-27, cpn-2, abcx-1, spi-1, K02E7.5, F18E9.4, drr-2, Y18H1A.9, pugs-4, B0403.5, grh-1, npp-3, T25G12.11, rig-4, ZC204.14, wrt-6, fbxc-39, C37C3.17, F01D5.6, kars-1, M03F4.6, igcm-3, R05G9R.1, nol-53,
F13B6.1, txdc-12.1, C39B5.2, C11H1.9, ceh-43, mut-14, sto-1, egl-43, col-69, grl-18, K02E7.6, fib-1, ptr-15, Y53F4B.27, trm-1, T06G6.4, C04G2.10, dex-1, T17H7.7, ptr-2, C06B8.7, ZK84.1, col-105, W02F12.8, garr-1,
F35D2.3, mlt-9, oac-46, nas-7, dbd-8, C49H3.16, sru-27, prg-1, M03E7.2, bus-24, klp-19, hhat-1, F19G12.9, T02G6.10, R03H10.6, rpl-11.2, gad-2, C16B8.2, col-48, cutl-28, atf-8, F14F7.5, C10A4.9, bop-1, Y64G10A.7,
col-14, F54D1.6, ZK662.6, C06E7.4, C49G7.14, igcm-1, sth-1, F57G12.2, col-186, abu-13, F56B3.2, gtnt-1, zmp-2, cuti-1, C53H9.2, rpl-5, C05D9.4, C26B9.3, mnm-2, fbxa-115, ZC513.2, dbd-5, nas-13, bus-10, let-653,
H03E18.1, W04C9.4, eef-2, ptr-1, sem-2, C24H12.4, elf-1, T06E6.1, C50B6.9, daf-6, anr-37, F43G6.4, cest-17, puf-12, cutl-17, mcm-6, paqr-3, col-174, R102.11, lpr-4, pals-26, F33A8.7, F57F5.3, gly-6, nucl-1,
F53C3.8, K08C7.4, Y17D7C.6, rpl-6, efl-3, C36A4.14, C14A4.7, suro-1, ltd-1, mua-3, vab-2, T16G1.2, grd-12, K03H9.3, cpg-22, linc-19, sqt-3, lips-3, nol-56, ten-1, C36B7.4, irk-2, fbxa-11, lipl-6, ckb-3,
mars-1, Y36E3A.2, rpl-15, K02G10.15, W04A8.4, rpl-18A, mboa-1, vig-1, lin-42, ceh-30, ptr-10, hlh-2, gpn-1, agmo-1, abch-1, nog-1, rbd-1, Y43B11AR.3, bed-3, H16D19.5, col-177, dbd-15, C06G1.1, col-68, rps-6,
Y48A6B.3, cutl-20, cdl-1, R07E5.4, herd-1, lpr-6, F14B8.5, nmgp-1, cog-1, fkb-4, nol-58, F19B10.10, fshr-1, cutl-4, lips-7, atf-2, K09E9.7, mab-7, B0393.5, ssb-1, H06I04.3, col-61, lpd-7, grl-12, mom-2,
dpy-13, dhs-5, C01B10.11, Y32G9B.1, C18D11.1, col-34, grwd-1, F49E2.2, F59F5.7, ppm-1.G, C35A11.2, acn-1, Y46G5A.29, C17E4.11, T19B10.2, sqd-1, jud-4, rps-7, C04G2.14, idpp-5, cutl-8, F58D5.2, F39D8.3, rrsr-1, C11H1.5,
Y45F10D.14, cutl-9, lelo-4, F14B8.6, Y79H2A.2, afd-1, col-173, F56D3.1, R02E4.3, ham-1, ugt-31, nsy-4, tba-4, ptr-4, F15D4.5, R03H10.2, F56C9.8, R11H6.4, tag-151, nst-1, Y23H5A.8, egl-17, col-154, eif-6, ZK899.2,
rps-2, blmp-1, dyf-4, sptf-2, mlc-7, mlt-8, Y38H6C.16, W06A11.1, set-20, ptr-17, B0284.5, noah-2, C08G9.2, T19A5.3, C29F9.6, qua-1, K06B9.6, R08A2.5, F59B2.8, F46G11.2, C36B7.5, T06D8.10, C52G5.2, Y105C5A.14, duxl-1,
nap-1, K07A1.13, col-111, F32D8.7, F58B3.4, cutl-29, set-19, F10D11.6, lin-26, grd-16, C15F1.2, dbd-9, lgc-21, col-89, rpl-28, gip-2, acs-3, rrp-1, K12G11.6, rpl-4, F26E4.7, Y48G8AL.16, R10E11.9, eef-1A.1, T13C2.2,
lips-9, mam-8, mam-5, dbd-14, dgn-1, spp-13, F33D4.6, F44E2.4, rpl-23A.2, cpg-23, F23C8.7, cutl-24, byn-1, grdn-1, fbxb-101, Y105E8A.13, H09G03.1, phlp-2

Further genes annotated to more specific terms (2):
- mab-5 (Homeobox protein mab-5)
- nhr-57 (Nuclear hormone receptor family member nhr-57)

Identifier: WBbt:0006763
Parent terms: is a vulval cell
Child terms with annotated genes: vulB1 posterior (2); vulB1 anterior (1)
